Organism: Homo sapiens
Source: Harmonizome dataset COSMIC Cell Line Gene CNV Profiles
Set type: cell line
Association: gene-cell line associations by copy number variation of gene across cell lines
Measurement: copy number variation by microarray

Low copy number (3):
LCE1E, BNC2, MIR4509-1

Gene list: COLO-792
disease: malignant melanoma (Cell Line Ontology, CLO_0002560)
